chromosome, telomeric region
Homo sapiens, Harmonizome dataset COMPARTMENTS Text-mining Protein Localization Evidence Scores

The terminal region of a linear chromosome that includes the telomeric DNA repeats and associated proteins. (Gene Ontology, GO_0000781)

Set type: cellular component
Association: protein-cellular component associations from automated text-mining of biomedical literature
Measurement: association by text-mining

Genes (197):
TERF1, TERT, POT1, TINF2, TERF2, ATM, TNKS, DKC1, TP53, CTC1, MRE11, NOP10, NHP2, WRN, H2AX, RAD50, PRKDC, TERF2IP, RTEL1, TNKS2, CDKN2A, EXO1, PINX1, XRCC6, ACD,
MYB, GAR1, RAD52, CDKN1A, SMG6, LIG4, MTR, TERB1, ATR, USB1, MIR186, CLPTM1L, H4C8, H4C9, H4C11, H4C12, H4C4, H4C5, H4C15, H4C1, H4C2, H4C3, H4C16, H4C14, H4C6,
H4C13, RECQL5, TP53BP1, ORC1, NDUFA3, C9orf78, HNRNPA1, ERCC4, ATRX, PARP1, ZNF827, TEP1, MTRF1, MORF4L2, CLPTM1, STN1, GLB1, SUV39H2, NEIL3, H3-3B, H3-3A, MEN1, HNRNPA3, BRCA2, CHEK1,
PIF1, EME2, RB1, SRRT, CD4, H3-7, ZSCAN4, SPO11, NDRG1, SUV39H1, SMG1, NRAS, XRCC3, CGGBP1, DNA2, ATRIP, TRIP6, STAG1, RFC3, BRCA1, IGH, SLX4, RAD9A, HNRNPDL, H2BC9,
H2BC18, H2BC26, H2BC5, H2BC4, HRAS, H2BC7, H2BC1, SYCP3, HNRNPC, HMBOX1, NDUFA8, GABRA5, PTER, MLH1, MKRN1, MDC1, RECQL4, AHSG, BMI1, DNMT3B, PARP2, RLIM, BRIP1, NBN, FEN1,
GNL3, GTF2H1, DNMT3A, KRAS, MIR96, RAD17, HIRA, LPP, XRCC4, ZC3H12D, ABRA, GSTZ1, UPF1, ZSCAN1, RFC5, RFC4, GNL3L, FRG1, USP22, SIRT1, RFC1, KLRC1, DDX39A, PARP3, OGG1,
LRWD1, RAD51, MTBP, RFC2, MUS81, CD34, KLRD1, KMT5C, KMT5B, DAXX, PIGA, DCLRE1C, MSH2, RBFOX1, NMUR2, FRMD6, KLRC2, FANCD2, PIN1, DUX4L8, MZF1, EIF3C, MTUS1, FSTL3, ASPH,
RANBP9, TPSG1, SMN1, RAD54B, COPS2, MRI1, PRKN, BOLL, SIAH2, SNW1, RECQL, SMN2, RNF168, USP7, TFR2, UBR5, CPSF3, MCM6, TIMELESS, SIAH1, TPP1, SUN1
